GO term: neuropilin binding
Species: Mus musculus
Database: Gene Ontology annotations
Description: Binding to a member of the neuropilin family.
Identifier: GO:0038191
Synonyms: neuropilin-binding; Nrp binding
Parent terms: is a signaling receptor binding
Aspect: molecular function
Evidence codes: IBA biological aspect of ancestor; IEA electronic annotation; IPI physical interaction; ISO sequence orthology

Genes annotated directly (5):
- Abl1 (Abl proto-oncogene 1, non-receptor tyrosine kinase): enables, IPI with Nrp1 PMID:24863063; IEA; ISO
- Pxn (paxillin): enables, IPI with Nrp1 PMID:24863063; ISO
- Sema3a (sema domain, immunoglobulin domain (Ig), short basic domain, secreted, (semaphorin) 3A): enables, IPI with Nrp1 PMID:15239958; IBA
- Taok2 (TAO kinase 2): enables, IPI with Nrp1 (occurs in cerebral cortex) PMID:22683681; IEA; ISO
- Vegfa (vascular endothelial growth factor A): enables, ISO

Genes annotated directly: enables, IBA (12):
- Sema4g (sema domain, immunoglobulin domain (Ig), transmembrane domain (TM) and short cytoplasmic domain, (semaphorin) 4G)
- Sema3g (sema domain, immunoglobulin domain (Ig), short basic domain, secreted, (semaphorin) 3G)
- Sema4f (sema domain, immunoglobulin domain (Ig), TM domain, and short cytoplasmic domain)
- Sema4d (sema domain, immunoglobulin domain (Ig), transmembrane domain (TM) and short cytoplasmic domain, (semaphorin) 4D)
- Sema3f (sema domain, immunoglobulin domain (Ig), short basic domain, secreted, (semaphorin) 3F)
- Sema3b (sema domain, immunoglobulin domain (Ig), short basic domain, secreted, (semaphorin) 3B)
- Sema4b (sema domain, immunoglobulin domain (Ig), transmembrane domain (TM) and short cytoplasmic domain, (semaphorin) 4B)
- Sema3e (sema domain, immunoglobulin domain (Ig), short basic domain, secreted, (semaphorin) 3E)
- Sema3d (sema domain, immunoglobulin domain (Ig), short basic domain, secreted, (semaphorin) 3D)
- Sema3c (sema domain, immunoglobulin domain (Ig), short basic domain, secreted, (semaphorin) 3C)
- Sema4a (sema domain, immunoglobulin domain (Ig), transmembrane domain (TM) and short cytoplasmic domain, (semaphorin) 4A)
- Sema4c (sema domain, immunoglobulin domain (Ig), transmembrane domain (TM) and short cytoplasmic domain, (semaphorin) 4C)

Shown not to apply (1):
- Sema7a (sema domain, immunoglobulin domain (Ig), and GPI membrane anchor, (semaphorin) 7A): enables, IBA
